Organism: Homo sapiens
Source: Harmonizome dataset GTEx Tissue Gene Expression Profiles
Set type: tissue
Association: gene-tissue associations by differential expression of gene across tissues
Measurement: gene expression by RNA-seq

High expression (1770):
MSMB, DUX4L8, HOXB13, PCAT4, POTEM, OACYLP, KLK2, KLK3, KLK4, ADAM2, NF1P4, SEMG1, PCGEM1, TPM3P9, SNORD88A, SNORD88C, POTEH, POTEG, POTEE, PATE1, ARHGAP42P1, TGM4, GRAMD4P2, NEFH, MRPL37P1,
CENPN, ZNF761, HMG20B, PCOTH, SNORA41, BPIFA4P, LINC00161, RLN1, ZNF613, RDH11, AMD1, DSCAM-AS1, SLC30A4, NKX3-1, SERHL, ACP3, SLC45A3, DMXL1, PAK1IP1, HMGN2P46, NCAPD3, ZNF350, TPM3P6, C1QTNF9B, OR52R1,
PCA3, LSAMP-AS1, MON1B, CXADRP2, SPATC1L, TRGJP, SNORD88B, FAM8A6P, OR2C3, TRGC1, ANO7, C19orf48P, RRP7A, SETP21, HMGB1P24, NF1P6, CREB3L4, STEAP2, RNF138P1, NEK2P2, ELK4, CHRNA2, KRT8P49, FAAP24, EIF2B4,
STEAP2-AS1, TIMM8AP1, GPX5, SEMG2, MALT1, CYP4F30P, JPT2, TTTY14, SUV39H2, CDYL2, RNF185, GSTO3P, BTF3L4P1, ZNF813, LOC401913, OAZ3, UBE2FP1, MED15P1, SP8, NBEAP1, KCNU1, OR51E2, TGFB3, CEACAM22P, RBBP4P1,
RPL29P14, AGAP7P, CPNE4, ZNF615, RPS4Y2, AP1B1P1, ZNF282, GCSAML, TRPM8, KLKP1, CFAP298, CFAP69, GCNT2P1, RNF185-AS1, RPLP0P2, HAUS1P2, PRIM2, API5P2, GLYATL1P1, OR51C1, RNF113B, FOLH1, SOX14, POTEI, ZNF827,
TBC1D8, MESP1, H4C16, ARTN, CFL1P5, ZNF674, RAB1B, DEFB129, CYP4F62P, RMDN2-AS1, NEK2P4, ZNF672, RPS12P31, ST13P11, CCDC83, LINC00849, CDH26, TRNT1, UBALD1, DPRXP5, H2AC8, CDK3, POTEJ, OR7E117P, POLR2M,
PDE11A, STRA13, STAC, ASTN2, CBFA2T2, GGPS1, ZNF350-AS1, RFPL2, HADHAP1, USP43, LINC00964, RCAN3, SLC25A39P1, SNORA13, RN7SKP8, TMCO4, NPY, TRIM68, HMGN2P19, RPS14P3, RPS4XP12, CTDSP1, H4C8, TRGV9, NDUFA9P1,
TEN1, FAM90A14, TSLP, CEP89, IGLCOR22-1, CCDC125, KRT8P41, RAB40AL, LDHAL6CP, NUBP2, TRGJ1, MAFK, H4C5, DPPA5P2, ATP2C1, OR5S1P, P4HA3, H2BC21, SS18L2, CSNK1A1P1, RPS4Y1, OR51E1, PAPPA-AS2, CHMP4BP1, H2BC5,
BCS1L, CPAMD8, VEZF1P1, MRPS21P6, RUNDC1, PASK, POTEF, H1-12P, FOXP1-IT1, NPIPB15, PRAC1, ZNF432, ZNF563, PAGE4, OR2W5, MIEN1, OR1C1, OR51T1, RWDD2A, ARFIP2, LINC00942, PCAT1, DLK2, H2BC20P, GNL3,
SLC35G5, ZFX-AS1, OR51G2, SORD, PATE4, TRGV6, ZNF702P, ZNF692, SNORA7B, ISM2, MORC2-AS1, NMRAL1, RPL5P2, BCRP7, CGB8, BANF1P4, SLC25A30-AS1, PUDPP1, PRELID1P4, CYP4F8, AGAP10P, H1-6, CST1, LINC00276, SOCS2-AS1,
OR51S1, AKAP17BP, SYCE1L, SETD4, SRD5A2, SEPHS2P1, GCNT2, RNA5SP399, RPL3P1, H2AJ, HNRNPH1P3, TXNDC16, TMEM141, RNF41, ALG1L14P, RPS26P52, ST8SIA6-AS1, FAM221B, TRIM49D1, THUMPD1, TTTY15, GLYATL1P4, TMEM222, DEFB136, LINC02875,
THOP1, SMARCE1P1, UTY, BMPR1B, TRGVB, RECQL4, ANAPC2, C8orf82, MARCKSL1P2, NME4, C1orf159, TULP1, TUT1, ZNF480, ZNF239, BAD, SCARNA21, SNORA80E, USP9Y, IZUMO2, H2BC7, TESK2, LRRC14, LMAN1L, SLC16A8,
GLO1, SNORA7A, SIRAL2, ERVH48-1, OR51F1, HMGN2P31, DUS1L, TMEM121B, WASH7P, SPOUT1, NPFF, ZNF649, H1-2, RPS19BP1, RPS10P2, MRRF, FKBP1AP2, FBXW4, CPLX3, GPATCH2L, CBX3P3, COX7A2P1, PLPP1, PNPLA7, TXLNGY,
RGMB-AS1, CDK19, RNA5SP122, RBM6, COL9A1, LINC00115, OR14C36, TMEFF2, SPDEF, RRP8, CCDC183-AS1, NAA38, CHMP1A, CFAP44-AS1, DACT2, OR51A9P, FARSBP1, OR5H3P, PRDM8, CST4, WFDC1, TMSB15A, ZBTB42, ZNF816, C5orf34,
NF1P8, CCDC183, FTH1P25, CBR3-AS1, TRGC2, CHD3, PICK1, SUCLA2P1, GUCY2D, OR51F2, BCRP2, CES5AP1, RPL7AP60, RPE65, CTD-2337A12.1, SLC15A2, KRT18P25, GLIS1, CHRM1, PTPA, IL11, MOV10, BACE2-IT1, CIAO3, SUMO4,
ZNF444, SNORA80B, ZNF705D, NLRP8, ODC1, SLC35H1, LIF, MIR765, ZNF121, ZNF630, VCX3A, RNA5SP245, FAAH, UBOX5-AS1, DEFB126, MRPL48P1, NTRK1, TMPOP1, STX5, SNORA80A, RPS10P5, HMGXB3, GLB1L3, HS1BP3, TRIT1,
CPA6, SNORA15, DENR, SNORA3B, TRPV6, SH3GL1P2, NUMA1, SRRM2-AS1, RPS12P28, C19orf18, ZFTRAF1, KIAA1210, EDC3, ACSM1, RETREG3, NUP210P3, VPS37C, CSNK1D, OLA1P3, DAZL, OR14K1, AGBL1-AS1, RPL7L1P9, UPF1, FAM111A,
NPDC1, GPATCH2, MIR194-1, PTX4, FAM86KP, FAM90A5, RPLP1P13, RCC2P6, HUS1B, ZNF875, WASH3P, ATP6V1E2, ALDH1A3, CUX2, HSD17B7P2, MKX, NPIPB1P, PMEPA1, PBOV1, GOLGB1, BCAS2P1, CHMP4A, SCARNA12, TAS2R18P, ZNF614,
FAM204BP, NT5DC2, FDX1P1, MIR548O, LINC00240, RIPPLY3, MMP26, OR8D1, SCMH1, OR7E101P, C22orf42, LINC01310, TMEM115, H4C4, NR2E3, CCDC159, ZNF789, POU4F2, CDY4P, RLN2, SLC6A21P, ANKH, ZNF195, RPL7AP71, TPM3P7,
CMC2, MRPL55, NOL3, TMC3, MTHFSD, EIF2B5, ZBTB10, LINC03041, PAK4, NSMCE1, TGIF1, EPHA3, RLN3, PRAC2, NANS, TBC1D3B, SPOCK3, ALOX15B, MESTP4, PTMAP8, ZNF576, METTL25B, SMG9, MIR661, LRRC9,
SCAND3P1, KDM4B, ZNF341, FBXL8, ZNF701, ZDHHC8BP, MRPL9, CCHCR1, STEAP1, MEAF6, OR2W6P, ZNF180, TMEM210, FBXO25, TP53RK, TRIM26, NIPAL3, KRTAP13-2, TMEM63A, THRAP3, NPM1P42, DPRXP7, ATG4B, UNC13B, GPS1,
RNA5SP194, GOLPH3, FHIP2B, DHRS13, VMP1, FOLH1B, CEACAM20, OSBPL9P1, SCGB1A1, SPATA31A7, PEX14, SFTPA2, PDILT, PPP1R7, H2AC18, MUC12, DDX3Y, NXPE4, PPP3CA, APOF, SYNJ2-IT1, HSF4, DHRS7, UBAC2-AS1, TAFA1,
MIR877, SNHG11, GAPDHP62, PA2G4P4, ENTPD6, RNF112, MIR711, NOX5, SUGT1P2, RDH16, EDF1, SALL3, NSUN5P2, ACAD8, MRPL41, INSYN2A, H2BC6, ANOS2P, ZNF525, KYNUP2, TMEM268, RABEP2, DNAJC14, BLID, GP2,
WASH4P, MYBBP1A, ZNF532, OR51G1, OR6F1, IL17RC, VN2R10P, EFCAB12, SALL4, GUCY2GP, HNRNPA1P73, ZNF7, TBL1XR1, PRPF4, VMAC, SLC39A6, DRG2, UPK3A, SHROOM1, OR2A4, ZKSCAN1, GMNN, RPL4P6, WNT5B, NUDT19P4,
MRPL32, RBM4, GRM6, GSTT2B, LTO1P1, WASH2P, GRM7-AS2, OR10H1, FAM135A, NPM1P26, SARNP, SMC1B, TMEM134, PIDD1, TUBA3D, PXYLP1, EPYC, SMUG1, GLMP, MRPS31P5, KANSL3, SERHL2, ANAPC7, CANT1, COL7A1,
BGLAP, ZNF589, KRTAP4-3, MIR4523, OPRK1, RNY1P9, LRRC26, IKBKB, THOC6, VEGFA, SPINDOC, LINC00668, IDUA, PRKRIP1, IFT57, NAPA-AS1, CIDECP1, KPTN, EXD3, MBLAC1, SNORD91A, PAIP1P1, ZBTB17, SAYSD1, ZSCAN5DP,
OR2D3, VWA1, RNA5SP301, BRMS1, SLC25A28, SLC7A13, COG7, SMIM7, DDX49, CDH10, SLC14A1, SNORD7, STRN4, COLCA1, OR2T35, ZNF205, AZGP1P1, SCML2P1, TTC6, LPAR6, ARMC12, PHF8, COX4I1P1, TSSC4, RFPL3,
TMCC1P1, HOXD12, TERB2, URB1, BTF3P6, ZC3H12A, SLC38A11, YJEFN3, OR2G6, ODR4, HLCS, ERCC6L2-AS1, ANKRD20A8P, SNX18P14, HHIPL2, HERPUD1, GUCY1A1, RAB3B, NISCH, MRPS10P1, LIG3, SPINK13, NOL6, TUBBP10, FZD10-AS1,
ASZ1, CALML6, OTULIN, HEMK1, PPP3R2, TMEM198B, NEDD4L, MAZ, XBP1P1, SCAMP4, DLL1, LARS2-AS1, CCDC54, GSTT2, TRI-TAT2-2, PRKY, HECW1-IT1, NLRP9, ERVK3-1, TADA3, PHKG2, MIR578, RNA5SP424, LMF1, SGSM2,
MIR624, ABCC4, HSPD1P9, HNRNPA1P45, EME2, TXNRD2, SRRT, CBX1P4, NWD1, RPS6KB2, PDCL3P6, FIZ1, RNA5SP465, PLAT, H2AC9P, ZNF808, ASNSP3, ZNF814, OR51A10P, CNTD1, ARFGAP3, TBC1D3H, RTL10, HNRNPA1P44, TRMT61A,
MLPH, POU5F1B, TBC1D3P2, VCX3B, DNAH8, DDX18P1, HLCS-IT1, FEV, EBF4, TFPT, OR14L1, EVX1, FZD9, TRPM4, IRF3, ARFGAP1, CREB3, ZNF888, PTGS2, MIR224, GAPDHP68, PIH1D1, MIR5009, P2RX2, GCSAML-AS1,
POM121, EEF1A1P28, ACTN1-DT, DHRS3, GTF3C6, PRKAR1AP1, ATAD3B, CDAN1, CENPT, GPR143YP, TELO2, MICOS10, PLPP5, TBX4, ATG12P2, H2AC6, URM1, ST6GALNAC4P1, GABRG3, HMGN1P33, LINC00970, HES4, ZNF468, OR7E47P, SYT7,
TRPC4, INPPL1, MTRFR, ARHGEF38-IT1, OLMALINC, EVX1-AS, DUS3L, H3C4, ACSL3, CNTNAP2, PRKD1, PPP1R13B, FAM90A20, SLC25A2, HECTD2, GMPPA, SLC52A3, GNRH2, SLC35F2, ZNF18, DPH7, GAPDHP66, HHIPL1, ZBTB48, NLGN4Y,
ZNF513, SPDYE1, H2BC15, ALG12, TBC1D3F, OR7C1, POLN, ZNF785, H2BC19P, CCDC169, MIA3, SNORA36B, TENM1, RPSAP47, RNY4P10, GAPDHP46, E4F1, NAPA, EDRF1, ERVK13-1, TOP3BP1, PHF12, ANAPC15, HSF1, FARP1,
H1-4, OR2B6, CKS1BP7, GTF3C1, ACACA, SNRNP70, VPS39, LRRC69, ZNF266, DUSP16, MCM8, CRISPLD1, VN1R12P, RNU5B-2P, ANKS3, KCNJ14, DGUOK-AS1, RRP7BP, FAM219B, PNPT1P1, RPL21P126, UTS2, HOXD13, MIR5193, SHARPIN,
PABPC1L2B, RABL6, RBM18, ZNF816-ZNF321P, ACP4, KMT5A, SNORD116-18, XKR5, LRRC75B, POU1F1, RNA5SP490, KXD1, PABPC1L2A, ZNF33BP1, WNT2, KLK15, SGSM3, MIR3177, IGHVIII-76-1, ZNF518B, ZFY, LINC00693, SULT1C3, MIR637, OR2AO1P,
RPLP1P11, CEACAM19, SHB, MPPED2, ZNF137P, DEFB132, CT62, C11orf40, PTTG3P, GNRH1, IGHMBP2, PART1, GATA2, MTND5P16, FAM27B, COL22A1, HGS, ZNF443, SSH3, CABS1, NPFFR2, RNA5SP462, POGLUT2P1, ENDOV, CCK,
NAP1L1P2, CCT6A3P, SLC22A20P, LINC02692, FARP1-AS1, RBMXL3, CYCSP2, INTS15, ZNF765, ZNF485, HDAC11-AS1, SCGB2B3P, AKT1, GAMTP2, SELENON, DPH1, ZNF502, ZNF75D, UBE2N, PYCR3, UFM1, OR5P4P, KRT18P37, ZFYVE19, SNORD19B,
ABHD11, TRAV11, RAD51C, RNF148, SLC22A23, IGBP1-AS1, HNRNPA1P38, TSC22D1, ZNF75A, OR5H8, GALNT7, LRRC56, FBXL21P, RPL12P11, FYRD1, ANKZF1, ZNF285BP, BRAT1, MEP1AP3, ZG16B, CTF2P, ARG2, GDF2, FOXD4, OMA1,
RPL21P13, IQCB1, YIPF1, RPS24P12, EVX2, GLB1L2, FAM50A, PI15, MIR1284, ZNF414, CSNK1A1, ZBTB20, LECT2, ZGPAT, DHRSX, IMPDH1P6, SYCE2, CHMP6, TEKT5, LINC00595, NUP42, EIF5AP3, CCDC9, RHNO1, RPS2P44,
KCNH6, ADAM7, FLNB-AS1, SMG5, PGLYRP2, SCAND2P, CACNG4, RNA5SP154, ST13P12, MICF, AADAT, MIR4761, MIPOL1, MYBPC1, SOCS5P4, APTX, TAB3, LACTBL1, SLFNL1, UBE2G2, RNF207, ELOF1, LRRC37A2, H2BC4, EED,
KIF22, MMP13, RPL39P34, ZNF133, KLHDC4, VDAC2P1, FAM27D1, EXOC7, SUPT5H, OXLD1, SCAND1, SCGB1D5P, C7orf25, POMGNT1, ITIH6, OR52I1, TYRO3P, HYAL3, NBR2, CORO1B, LINC00272, MUC3A, NSUN5P1, ZNF705B, ELP6,
USP8P1, ABCC10, THRB-IT1, CST2, TRMU, IGHVII-74-1, ZNF880, ATAD3C, ROCK1P1, AADACL4, SYNE4, DLG5, COMMD7, PMF1, ARHGAP6, BDNF, ERVV-1, MTHFD1P1, FREY1, TSTD3P, GRIN3A, AZGP1P2, LAMTOR3P1, DCXR, MIR3616,
ZNF839P1, CCT6P2, H2BC8, CPHL1P, TUG1, XYLT2, LINC00844, NEAT1, OR1L6, THAP7, SNORA59A, SNORA36C, FAM43A, SMS, HOTTIP, GREB1, TUBB3P1, MIR576, PLXNB1, SLC26A4, RAD51-AS1, ZNF782, AMELX, ZSWIM5P1, CGB5,
LINC00327, MIR3178, LRRC37A, GPN2, RAB2B, CLEC3A, UFC1, PBDC1, MIR149, EXOSC3P1, GDF15, PRPF31, CXCL13, NAXD, EYA1, CALR4P, RHBDD3, WFDC3, SLC2A12, MTERF4, CXXC1, ZNF226, UBA52P7, TMEM14C, RPS3AP12,
ORC5, NOL12, SPA17P1, B4GALT2, FAM224B, ARRDC1-AS1, NAT1, ELFN2, RPL5P23, ZNF252P, PPEF1, VCX, POLL, NELFB, PHOSPHO2, MKRN7P, AGTRAP, ZNF320, MIR941-2, GAPDHP61, DPP4, POLR3KP2, NSMCE4A, ZNF317P1, TENM2-AS1,
GCAT, SEC16A, CRYBB2P1, BMS1P4, FKRP, ISL1, RN7SK, BEND4, RPS12P18, DEFB109A, DDX11L2, TP73, POLD2P1, ORM1, NLRP13, PMS2P5, KCND3-AS1, ACOXL, CCDC57, MEIS2, H2BC12, WDR45, CCT4P1, KRT10-AS1, MOB3C,
SLC35F4, RNU105B, JAG2, SSNA1, MS4A18, MIR3138, NAA80, C8orf17, TBX22, TGFB2, NBPF21P, RNA5SP294, AKAP8L, ZNF28, GABRE, ZNF32-AS1, DPPA2P1, LINC00662, ARL6IP4, TLE3, H3C6, EAF2, DRD1, BICRA, RBAK,
RAB6C, LINC01187, MRPS18AP1, HMGB1P23, ATG16L1, AOPEP, PDXDC2P-NPIPB14P, C4orf50, FAM90A26, GHRHR, HNRNPA1P47, RHPN2, IFRD2, SNORD67, FAM27C, ADGRG2, ZNF33A, ABCC11, DDX56, FOXA1, GBF1, GNPTAB, FAM193B, COPS7B, OR7C2,
PYROXD2, RYKP1, ZBTB1, AFF3, TPD52, SNORA65, SH3GLB2, FAM9B, TSSK1B, WDR45B, TJAP1, EBAG9P1, AP1B1, DNAAF10, CGNL1, MIR4640, SNX25P1, MIGA2, YDJC, HLA-DRB9, FAM153A, KRT8P25, ATAD2, ZNF580, PDE4D,
RHOT2, RAD9A, GLRX2, ATF4, FKSG49, KCNC2, ZACN, GAPDHP38, OTUD3, SOCS2, CDC42EP5, TUBB8P8, VN1R80P, ARHGEF37, CLHC1, MPND, LUC7L, POTEC, TBX3, SCUBE2, PGC, GAPDHP47, NXPE1, ZNF655, CYP3A43,
CTAGE9, QRFP, FAM27E3, LINC00434, ZNF625, ZDHHC16, OR51A8P, ZNF784, NTNG2, LINC01587, ATP1B3P1, USP20, RFTN1P1, PPT2-EGFL8, SMARCE1P6, SEC11C, NDST4, TAAR1, NRBF2P5, TMUB2, KRTAP9-7, SI, PIEZO2, RPS3P2, SNORD116-30,
DPP7, MIR581, HSPA8P6, BABAM1, NUTM2A, CAPN10-DT, MIR421, UBQLNL, RPL17P46, STK24-AS1, LINC00578, NFYB, MYH3, RAB40A, OR13Z1P, INO80E, KL, CENPIP1, OR14I1, KATNIP, CCDC86, CD177P1, POLR3A, D2HGDH, PRPS1P2,
ERICH6, POMZP3, KMT5C, MKRN5P, FURIN, AGAP6, SNORD35A, PPP6R2, PDE9A, RUFY4, TRGV8, IRX4, DGCR6L, PCDH10, FBF1, SPSB3, GALNTL6, ZSCAN4, TRADD, OR3D1P, OGFOD3, CYB561, THUMPD3-AS1, PSMC1P7, HEXD,
MYOG, SNORD62A, RPL23AP67, MIR5006, EVI5L, MUC17, PHKA2-AS1, NAAA, DDX3P3, WDR83, PSMD10P3, DEFB134, MUC4, SUGP2, MSL3B, RAD18, RNA5SP197, CRELD1, AGKP1, LTBR, SKINT1L, ZSCAN21, ZNF653, RNU1-19P, RWDD3,
SRSF6, CGB7, PADI3, NDUFB4P1, OR5AN2P, PM20D2, LXN, HDHD5, ZMYND19, LINC00524, BANF1P5, NUDT10, CCNL2, IFT43, OTUB1, CLGN, NT5C3B, WFDC10B, JAKMIP1, NME3, MANBAL, C14orf39, CFAP44, SNORD19, SLC25A5P1,
TRMT1, COL23A1, C10orf143, RNA5SP85, DCTN5, KRI1, ZNF544, TIMP1, ZNF433, MXD3, COMMD3, CGB2, OR2M2, OR4N2, SOAT1, RAD54B, STK39, ZNF528, TMEM254, AGO1, SNORD116-19, FAM224A, PPP1R26-AS1, GOLGA3, APOL4,
CASZ1, PPARD, TTLL4, NPPA-AS1, CCDC22, MIR205HG, IDH1-AS1, L3MBTL2, SYMPK, RBM19, ZNF35, TRMT10B, BIK, TBC1D3, ZSCAN9, LSG1, NDOR1, KCNMB3, C6orf163, RFNG, MTCO3P2, TMEM214, TTTY10, POTEA, MICOS10-NBL1,
RASD2, STAG3L4, ADPRM, CBLN2, TBL1XR1-AS1, WBP1, VPS26B, PEX2, ZNF586, PMFBP1, VESTAR, ARMCX5, PCP4, TMSB4XP3, LCAT, MMP21, HPGDS, AGAP4, CCDC136, OR2W2P, DISP3, PRICKLE4, ARL16, RRN3P2, HMGA1P3,
TRIM53BP, KDM5D, ZNF354A, FASTK, RGS12, CDC26, CLVS2, MYF5, TRBV23OR9-2, MAGEA12, HSD17B13, PATE2, PIGHP1, POLB, RPUSD1, ZNRD2, NUDCD3, WASF5P, RMST, RAB11B-AS1, UNC5D, CGA, TPTE2P3, GLYATL1P2, RRP1,
DLGAP1, CCT6A2P, B4GALT7, TBL1Y, TRBV26OR9-2, RFPL1, ZNF577, OR4Q3, LSM3P5, HSPA8P9, OR2T2, PCNPP5, PHB1P7, LTO1, ZNRF2P3, TTLL7-IT1, PIAS2, SFMBT2, RPRD1A, SULF1, SNORA71B, MIR646HG, IL31RA, AHCY, VPS54,
NPM1P43, GMPR, MRPS21P9, ZNF707, DPM2, HSCB, UBDP1, MED16, LINC00507, WDR73, SERTM2, RNA5SP425, CCDC149, SNORA18, MIR1255A, ORM2, RPL39P36, LRRFIP2, PNKD, MIR659, TMEM183AP1, SNORA70B, FLAD1, PCNPP1, POLM,
RNF181, KLC2, SPO11, PAICSP2, TNFSF15, OR7E22P, FBXO9, HBE1, OR7A5, OR7E66P, NOP2, FBXO22, ZSWIM6, RNA5SP363, ATAD3A, KIF5C, CCDC142, ERAL1, AEN, ATP8B5P, KLHL29, EMC9, RPS4XP22, LPAR3, ZER1,
MAGEA10, RNA5SP216, CSAD, LINC00552, XRCC3, DCAF5, SEC22C, GLYATL1, ZNF674-AS1, NIP7P2, AMD1P2, ERGIC1, DNA2, GPAT4, SEC14L2, EXOG, OR51A7, MIR3934, MIB2, TAF11, ZFPL1, CAB39L, AMTN, SRC, MRPS26,
SCARB2, ADCY10, C19orf81, OR7E35P, BRF1, MIR1236, OR6A2, ATP6V1G3, MIR643, NECAB3, RNA5SP368, SLC33A2, DDX12P, GCC2, TMSB4Y, LINC00865, NBPF7P, AUP1, KMT5B, LSM1, HLA-N, CWC25, SMARCC1, RPL17P42, TG,
IP6K2, RNF121, RPS27P25, KRT18P23, CCDC167, KRABD4, YJU2, CCNG2, OR8B4, TTC3, BTRC, TEPSIN, WIPI2, TTTY16, ATAT1, MIOS, MIER2, GSS, SPTSSB, TMEM220, CEP250, TRGV4, PCAT2, MELTF-AS1, EMG1,
GOSR1, DEUP1, ZNF605, RNA5SP219, CRYGS, MSH5, RGL2, CATSPERG, INO80B, SERPINB6, ZNF32, ANAPC10P1, MLC1, SHISA5, DND1P1, PMS2P9, ING5, ZNF767P, LRRC45, TRAF2, CYP39A1, AGAP14P, NKX1-1, KLHL1, CRYGD,
SNHG8, AFDN-DT, TRGV1, DNASE2B, CEND1, TRIM36, NAT9, GNG4, SCNM1, TRIM11, TUT7, NPM1P23, POU5F1P4, RPS26P54, ALKBH3-AS1, RBM14, SGTA, RBCK1, ZNF587, SMIM15, EEF1DP1, KRT42P, UFL1-AS1, SIM2, IL4,
EYA4, RAB13, UCK1, TOPAZ1, PGAM1P5, MMP24OS, SRSF9P1, DSCR4, ATMIN, ZNF628, FAM153CP, NSUN4, LAMTOR3P2, NANOG, GALR1, CUEDC1, VSTM2A, WNT3A, RBM42, ENOSF1, CLK3, NPPA, CITED1, RIMKLBP1, AQP2,
ALKBH6, FADS2, CPSF1, SUZ12P1, GEMIN4, PAXX, HOXD11, ZCCHC9, TRGV7, ZNF840P, CRIPTOP4, PIGX, OR51D1, CNOT3, SC5D, ATXN8OS, UBXN7-AS1, NME1-NME2, FBXL9P, AURKAP1, CICP10, GPR75-ASB3, NRG4, PHLDA2, SPDYE8,
LSAMP, MZF1, MTND1P27, BCRP4, FDPSP4, ASMTL-AS1, MIR561, RAI1-AS1, LAMA5, TRMT2A, CDC20P1, PDXDC1, C17orf67, SNORD11B, POTEB, SLC25A18, ZDHHC14, HMGN1P10, ECPAS, OR2J3

Low expression (104):
XIST, LINC00237, OTOS, GDI2P2, SPRR2B, ZNF32-AS3, RPS2P52, HSPA8P7, ACTBP1, SNX18P24, ASS1P11, LDHAP7, OPN3, PSMD4P1, RPSAP56, RTN3P1, HNRNPKP2, RNU5D-1, PARP1P1, RPS4XP13, C4BPAP2, KRTAP9-4, HNRNPCL2, PLAAT1, IDI2,
LINC00703, SLC25A5P2, MTHFD1, IL9, DPPA2, IL9RP4, RPF2P1, MRPS22, SDHB, TRIM43, MIR602, RPL7P44, RPSAP55, KRTAP12-1, SNORD116-9, TRAV34, VTI1BP1, LINC01551, RPL29P2, RPL39P6, SETP4, ARGFX, CCNQP1, OR5H1, BMP15,
CHIAP2, SNORA24, XRCC6P4, C1GALT1, MRPS36P1, CHCHD2P7, TMLHE, IPO7P1, RNVU1-20, HIGD1AP17, TRIM53CP, KRT26, CACYBPP2, ASS1P9, RPS4XP2, LINC00626, BTF3P10, TRBV8-2, MIR331, HINT1P1, ZBED1P1, LDHBP2, TMA16P2, OR4F17, SPTLC1P5,
OR11M1P, LIPT1P1, GOLGA8CP, OR10K1, CACYBP, RPL5P8, GAPDHP69, IFITM9P, DNM1P32, EPRS1, H2AC1, HNRNPKP4, ZPLD1, EMX1, OR8B8, OR52L2P, UGT1A11P, MRPS18C, HCRT, COA7, BHLHE23, CHIA, RPL5P32, TOX4P1, BAGE2,
RPS6P21, CRIPTOP6, RPL5P27, LHFPL5

Gene list: prostate
A firm partly muscular partly glandular body that is situated about the base of the mammalian male urethra and secretes an alkaline viscid fluid which is a major constituent of the ejaculatory fluid. (BRENDA Tissue and Enzyme Source Ontology, BTO_0001129)
